Ubiquitin mediated proteolysis
Danio rerio, FishEnrichr library KEGG 2019

Set type: genes taking part in a curated pathway

Genes (142):
aire, anapc1, anapc10, anapc11, anapc13, anapc2, anapc4, anapc5, anapc7, birc2, birc6, birc7, cbl, cblb, cblc, cdc16, cdc20, cdc23, cdc26, cdc27, cdc34a, cop1, cul1a, cul1b, cul2,
cul3a, cul3b, cul4a, cul4b, cul5a, cul5b, ddb1, ddb2, det1, elob, elocb, ercc8, fancl, fbxo2, fbxo4, fbxw11a, fbxw11b, fbxw7, fbxw8, fzr1a, herc1, herc2, herc3, herc4, huwe1,
itcha, itchb, keap1b, klhl13, map3k1, mdm2, mgrn1a, mgrn1b, mid1, nedd4l, pias1a, pias1b, pias2, pias4a, pias4b, ppil2, prkn, prpf19, rbx1, rchy1, rhobtb1, rhobtb2a, rhobtb2b, rhobtb4, rnf7,
sae1, siah1, skp1, skp2, smurf1, smurf2, socs1a, socs3b, stub1, syvn1, traf6, trim32, trim37, trip12, uba1, uba2, uba3, uba6, uba7, ube2a, ube2al, ube2c, ube2d1a, ube2d1b, ube2d2,
ube2d2l, ube2d3, ube2d4, ube2e1, ube2e2, ube2e3, ube2f, ube2g1a, ube2g1b, ube2g2, ube2h, ube2ia, ube2ib, ube2j1, ube2j2, ube2ka, ube2kb, ube2l3a, ube2l3b, ube2m, ube2na, ube2nb, ube2o, ube2q1, ube2q2,
ube2ql1, ube2r2, ube2s, ube2w, ube2wb, ube2z, ube3a, ube3b, ube3c, ube4a, ube4b, ubox5, ubr5, vhl, vhll, wwp2, xiap
